Gene set: Brittle Hair MP:0003848
Species: Mus musculus
Database: Enrichr library MGI Mammalian Phenotype Level 4 2024
Set type: genes associated with a phenotype
Resource: http://www.informatics.jax.org/

Genes (9):
Cchcr1 Dsg4 Ercc2 Foxn1 Hoxc13 Krt17 Pkp3 Tgm3 Tmem79
